Organism: Homo sapiens
Source: MSigDB 2026.2.Hs, Human Phenotype Ontology

Members (5):
DACT1, EOGT, HOXD13, LMNA, SALL1

Set: HP_APLASIA_HYPOPLASIA_OF_THE_3RD_TOE
Aplasia/Hypoplasia of the 3rd toe
Exact source: HP:0010331
